Organism: Drosophila melanogaster
Source: Gene Ontology annotations
Aspect: biological process
Evidence codes: IBA biological aspect of ancestor; IEA electronic annotation; IMP mutant phenotype

Genes annotated directly (2):
- DCTN3-p24 (Dynactin 3, p24 subunit): involved in, IEA; IBA
- zip (zipper): involved in, IMP PMID:33037125

Genes annotated directly: involved in, IBA (5):
Septin5, pnut, Septin2, Septin4, Septin1

Further genes annotated to more specific terms (94):
Act42A, Act57B, Act5C, Act79B, Act87E, Act88F, ALiX, alphaCOP, alphaSnap, AP-2alpha, Apc2, Arf1, Arf6, Asap, aurB, aust, bond, borr, brun, CG30183, CG32069, CG3632, CG44085, CG6051, chic,
Cnb, Cog3, Cog7, cv-c, CycB, CycB3, cyst, Det, dia, Exo70, Exo84, fwd, fws, gammaCOP, ghi, Graf, Grip128, Grip75, hyd, Incenp, JTBR, Klp3A, Klp67A, KrT95D, l(2)gd1,
Mer, Mink, Myb, nesd, nullo, pAbp, pav, pbl, Pkn, polo, Prm, Rab1, Rab11, Rab35, Rac1, RacGAP84C, rho, Rho1, RhoGEF4, Rint1, Rok, sau, scra, Sec10, Sec15,
Sec3, Sec5, Sec6, Sec8, shi, shrb, sip2, slam, spir, Sptz, sqh, sti, Synd, Syx1A, Syx5, tsr, tum, vib, Zw10

GO term: cytoskeleton-dependent cytokinesis
A cytokinesis that involves the function of a set of proteins that are part of the microfilament or microtubule cytoskeleton.
Identifier: GO:0061640
Parent terms: is a cytokinesis
Child terms with annotated genes: mitotic cytokinesis (67); assembly of actomyosin apparatus involved in cytokinesis (14); meiotic cytokinesis (41); cleavage furrow formation (5); cleavage furrow ingression (10); contractile ring contraction (10); actomyosin contractile ring organization (28)
